# MAPK7.ERK5 (mitogen-activated protein kinase 7)

Organism: Homo sapiens
Source: PTMsigDB
Category: kinase substrate sites from in vitro kinase-to-phosphosite screens

Substrates and sites (94):
- ACTB (actin beta): T229
- ACTN4 (actinin alpha 4): T249
- AIFM1 (apoptosis inducing factor mitochondria associated 1): T517
- AKAP12 (A-kinase anchoring protein 12): S259
- ALDOA (aldolase, fructose-bisphosphate A): T49
- AMPD2 (adenosine monophosphate deaminase 2): S16
- APEH (acylaminoacyl-peptide hydrolase): S185
- ARHGEF12 (Rho guanine nucleotide exchange factor 12): S1308
- ARPC1B (actin related protein 2/3 complex subunit 1B): S336
- BTF3 (basic transcription factor 3): T182
- CAST (calpastatin): S380
- CCDC86 (coiled-coil domain containing 86): S80; S113
- CCNB2 (cyclin B2): S392
- CCT2 (chaperonin containing TCP1 subunit 2): S143
- CKB (creatine kinase B): S163
- CLNS1A (chloride nucleotide-sensitive channel 1A): T223
- CLTC (clathrin heavy chain): S886
- CNOT12 (CCR4-NOT transcription complex subunit 12): S494; S498; T501
- COLGALT1 (collagen beta(1-O)galactosyltransferase 1): S616
- COPB2 (coat protein complex I subunit beta 2): T799
- COPE (coat protein complex I subunit epsilon): S307
- CPSF6 (cleavage and polyadenylation specific factor 6): T331
- CPSF7 (cleavage and polyadenylation specific factor 7): S203
- CTNNA1 (catenin alpha 1): S668
- DCTPP1 (dCTP pyrophosphatase 1): S85
- DDX20 (DEAD-box helicase 20): T705
- EEF1D (eukaryotic translation elongation factor 1 delta): S71; S74; T73
- EIF3G (eukaryotic translation initiation factor 3 subunit G): T190
- EIF3K (eukaryotic translation initiation factor 3 subunit K): S216
- ENO1 (enolase 1): S263
- EPRS1 (glutamyl-prolyl-tRNA synthetase 1): S880
- FKBP4 (FKBP prolyl isomerase 4): S15
- FLNA (filamin A): S481
- GATAD2A (GATA zinc finger domain containing 2A): S114
- GPHN (gephyrin): S188; S194
- GSPT1 (G1 to S phase transition 1): S62
- GSTO1 (glutathione S-transferase omega 1): S13
- HNRNPF (heterogeneous nuclear ribonucleoprotein F): S107
- HSF1 (heat shock transcription factor 1): T367
- HSPA4L (heat shock protein family A (Hsp70) member 4 like): S586
- HSPA8 (heat shock protein family A (Hsp70) member 8): S221
- HSPB1 (heat shock protein family B (small) member 1): S83
- IMPDH2 (inosine monophosphate dehydrogenase 2): S159
- JPT1 (Jupiter microtubule associated homolog 1): S34
- KHSRP (KH-type splicing regulatory protein): S184
- KPNA2 (karyopherin subunit alpha 2): S88
- LARP1 (La ribonucleoprotein 1, translational regulator): T692
- MAP3K3 (mitogen-activated protein kinase kinase kinase 3): S147; S337; S340; S166; S169; S175; S176
- MCM3 (minichromosome maintenance complex component 3): T722
- MLF2 (myeloid leukemia factor 2): S238
- NAP1L4 (nucleosome assembly protein 1 like 4): S53; T51
- NEK9 (NIMA related kinase 9): S29
- NHERF1 (NHERF family PDZ scaffold protein 1): S280
- NHSL3 (NHS like 3): S96
- NME1 (NME/NM23 nucleoside diphosphate kinase 1): S125
- NQO1 (NAD(P)H quinone dehydrogenase 1): S82
- NSUN2 (NOP2/Sun RNA methyltransferase 2): S716
- PAWR (pro-apoptotic WT1 regulator): S259
- PDIA6 (protein disulfide isomerase family A member 6): S245
- PDLIM1 (PDZ and LIM domain 1): S130; S133
- PGAM1 (phosphoglycerate mutase 1): T96
- PLIN3 (perilipin 3): S91
- PPA1 (inorganic pyrophosphatase 1): S250; T245
- PPID (peptidylprolyl isomerase D): S5
- PSMB7 (proteasome 20S subunit beta 7): T276
- PUM2 (pumilio RNA binding family member 2): S26
- RAMAC (RNA guanine-7 methyltransferase activating subunit): S36
- RAVER1 (ribonucleoprotein, PTB binding 1): S14
- RPL11 (ribosomal protein L11): T43; T46
- RPL12 (ribosomal protein L12): S165
- RPS20 (ribosomal protein S20): T6; T9
- RPS3 (ribosomal protein S3): T220; T242
- RPS7 (ribosomal protein S7): S4
- SCRIB (scribble planar cell polarity protein): S504
- SEC16A (SEC16 homolog A, endoplasmic reticulum export factor): S153
- SET (SET nuclear proto-oncogene): S108
- SETD3 (SET domain containing 3, actin N3(tau)-histidine methyltransferase): S512
- SND1 (staphylococcal nuclease and tudor domain containing 1): S781; S785
- SNW1 (SNW domain containing 1): S224; S232
- SNX2 (sorting nexin 2): S119
- SRPRB (SRP receptor subunit beta): S257
- SRRM2 (serine/arginine repetitive matrix 2): S2368
- SRRT (serrate, RNA effector molecule): S456
- STAT3 (signal transducer and activator of transcription 3): S701
- SUGT1 (SGT1 assembly cochaperone of MIS12 kinetochore complex): S286
- TFG (trafficking from ER to golgi regulator): S197
- TP53BP1 (tumor protein p53 binding protein 1): S1353
- TPI1 (triosephosphate isomerase 1): S80; T76
- UBA1 (ubiquitin like modifier activating enzyme 1): S776
- UBR4 (ubiquitin protein ligase E3 component n-recognin 4): S178
- VCP (valosin containing protein): S7
- WARS1 (tryptophanyl-tRNA synthetase 1): S351
- WASF2 (WASP family member 2): S442
- WBP11 (WW domain binding protein 11): S237
